GOBP_G_PROTEIN_COUPLED_RECEPTOR_INTERNALIZATION
Mus musculus, MSigDB 2026.2.Mm, GO biological process

G protein-coupled receptor internalization

Exact source: GO:0002031

Members (21):
Adm, Calca, Apln, Sag, Drd2, Ptger3, Arr3, Pld2, Grk4, Necab2, Aplnr, Ghrl, Ubqln2, Ghsr, Arrb2, App, Arrb1, Dnm1, Drd3, Apela, Dnm2
